Organism: Saccharomyces cerevisiae S288C
Source: Gene Ontology annotations
Aspect: biological process
Evidence codes: IMP mutant phenotype

Genes annotated directly (2):
- AIM44 (Aim44p): involved in, IMP (has input NIS1) PMID:25416945; IMP (has input NBA1) PMID:25416945
- NAP1 (histone chaperone NAP1): involved in, IMP (has input NIS1) PMID:25416945

GO term: protein localization to cell division site after cytokinesis
A cellular protein localization process in which a protein is transported to, or maintained at, the site of cell division following cytokinesis.
Identifier: GO:0098841
Parent terms: is a protein localization to cell division site
